Phenotype: Multiple bony cystic lesions
Species: Homo sapiens
Database: Human Phenotype Ontology gene annotations
Description: Presence of multiple cystic changes in multiple areas or multiple bones.
Identifier: HP:0012065
Parent terms: is a Bone cyst

Genes with this phenotype in their diseases (1):
- B2M (beta-2-microglobulin): Variant ABeta2M amyloidosis (ORPHA:314652, occasional)
